Organism: Homo sapiens
Source: Harmonizome dataset HMDB Metabolites of Enzymes
Set type: metabolite
Association: protein-metabolite associations by manual literature curation
Measurement: association by literature curation

Genes (9):
ABCB11 ABCC3 FABP6 SLC10A1 SLC10A2 SLCO1A2 SLCO1B1 SLCO1B3 SLCO4A1

Set: 3b,12a-Dihydroxy-5b-cholanoic acid
Link: http://www.hmdb.ca/metabolites/HMDB00438
